# brachycephaly, trichomegaly, and developmental delay

Organism: Rattus norvegicus
Source: Alliance of Genome Resources disease annotations
Evidence codes: IEA electronic annotation

A syndrome characterized by brachycephaly, trichomegaly, and developmental delay, without anemia, that has material basis in heterozygous mutation in the RPS23 gene on chromosome 5q14.

Associated genes (3):
- Rps23 (ribosomal protein S23): implicated via orthology, IEA based on RPS23 (Hsa), RpS23 (Dme)
- Rps23-ps11 (ribosomal protein S23, pseudogene 11): implicated via orthology, IEA based on RPS23 (Hsa), RpS23 (Dme)
- Rps23l1 (ribosomal protein S23 like 1): implicated via orthology, IEA based on RPS23 (Hsa), RpS23 (Dme)

Identifier: DOID:0070415
Synonyms: BTDD; Macinnes syndrome; MCINS
Parent terms: is a autosomal dominant disease; is a intellectual disability; is a syndrome; is a craniosynostosis; is a hair disease; is a Facies; is a Developmental Disabilities
